PDIA3 (Homo sapiens): relations recorded in curated interaction databases

PDIA3 interacts with AAR2 (BioGRID) [PMID 28515276]; AARS1 (BioGRID) [PMID 26344197]; ABCE1 (BioGRID) [PMID 22863883]; ACE2 (BioGRID) [PMID 36057605, 36584595]; ACLY (BioGRID) [PMID 35831314]; ACOT7 (BioGRID) [PMID 22863883]; ACP3 (BioGRID) [PMID 28675297]; ACP5 (BioGRID) [PMID 27432908]; ADAM10 (IntAct/BioGRID) [PMID 17170699]; ADAM17 (IntAct/BioGRID) [PMID 17170699]; ADSS2 (BioGRID) [PMID 22863883]; AGR2 (BioGRID) [PMID 30575818, 31436131]; AGRN (IntAct/BioGRID) [PMID 17170699]; AHNAK (BioGRID) [PMID 35831314]; AIMP2 (BioGRID) [PMID 35546148]; AKAP1 (BioGRID) [PMID 34079125]; ALDH1B1 (BioGRID) [PMID 35831314]; ALDOA (BioGRID) [PMID 24981860]; ANG (IntAct) [PMID 16368681]; ANP32A (BioGRID) [PMID 24981860]; ANP32B (BioGRID) [PMID 24981860]; ANXA2 (BioGRID) [PMID 35831314]; ANXA4 (IntAct/BioGRID) [PMID 30021884]; ANXA5 (IntAct/BioGRID) [PMID 24981860, 26344197, 27173435]; APP (IntAct/BioGRID) [PMID 15896298, 21832049, 32814053].
PDIA3 interacts with ARFGEF1 (BioGRID) [PMID 35831314]; ARHGAP36 (IntAct/BioGRID) [PMID 32203420]; ARHGAP39 (BioGRID) [PMID 32203420]; ARHGDIA (BioGRID) [PMID 26344197]; ATF1 (BioGRID) [PMID 25192599]; ATF2 (IntAct/BioGRID) [PMID 22304920]; ATG16L1 (BioGRID) [PMID 30196744, 37689310]; ATP5IF1 (BioGRID) [PMID 24981860]; ATP5PD (BioGRID) [PMID 26344197]; ATP5PO (BioGRID) [PMID 26344197]; ATP6AP2 (IntAct/BioGRID) [PMID 26496610]; ATP6V1A (BioGRID) [PMID 22863883]; AXL (IntAct/BioGRID) [PMID 35384245]; B2M (HPRD) [PMID 9545232]; BACE1 (BIND/IntAct/HPRD) [PMID 15606899, 20354142]; BAG1 (BioGRID) [PMID 34428256]; BAP1 (BioGRID) [PMID 35446349]; BASP1 (BioGRID) [PMID 24981860]; BCAP31 (BioGRID) [PMID 34079125]; BCCIP (BioGRID) [PMID 22863883]; BIRC3 (BioGRID) [PMID 30948266]; BMI1 (IntAct) [PMID 34316702]; BRWD1 (IntAct/BioGRID) [PMID 30021884]; BTF3 (BioGRID) [PMID 33644029]; BTRC (BioGRID) [PMID 37689310].
PDIA3 interacts with C2CD6 (IntAct/BioGRID) [PMID 30021884]; CALD1 (BioGRID) [PMID 35831314]; CALM1 (BioGRID) [PMID 24981860]; CALM2 (BioGRID) [PMID 24981860]; CALM3 (BioGRID) [PMID 24981860]; CALR (BIND/IntAct/BioGRID/HPRD) [PMID 9545232, 10436013, 10508608, 11823531, 12052826, 12239218 and 5 more]; CALR3 (BioGRID) [PMID 31056421, 34079125]; CALU (BioGRID) [PMID 34079125]; CANX (BIND/IntAct/BioGRID/HPRD) [PMID 9545232, 10436013, 12052826, 12239218, 22045338, 35271311]; CAPN1 (IntAct/BioGRID) [PMID 30021884]; CAST (BioGRID) [PMID 35831314]; CAV1 (BioGRID) [PMID 22484374]; CBFB (IntAct) [PMID 20195357]; CCDC8 (BioGRID) [PMID 24711643]; CCNF (BioGRID) [PMID 33729478, 36114006]; CD177 (IntAct) [PMID 21193407]; CD1B (BioGRID) [PMID 33961781]; CD1D (HPRD) [PMID 12239218]; CD274 (BioGRID) [PMID 32941674]; CDC25A (IntAct/BioGRID) [PMID 28330616]; CDK2 (BioGRID) [PMID 21319273]; CDK5RAP3 (IntAct/BioGRID) [PMID 30021884]; CEP78 (BioGRID) [PMID 24981860]; CFTR (IntAct/BioGRID) [PMID 26618866, 31324722, 35156780, 36012204]; CHMP4C (BioGRID) [PMID 31586073].
PDIA3 interacts with CKB (BioGRID) [PMID 24981860]; CLEC4E (BioGRID) [PMID 34709727]; CLPP (BioGRID) [PMID 31056398]; CLU (IntAct/BioGRID) [PMID 17170699, 26496610]; CNDP2 (BioGRID) [PMID 22863883, 35831314]; CNPY3 (BioGRID) [PMID 36966971]; CNR2 (IntAct/BioGRID) [PMID 31616248]; CNTNAP2 (IntAct) [PMID 22872700]; CNTRL (IntAct/BioGRID) [PMID 26638075]; COL1A1 (IntAct) [PMID 26848503]; COL6A1 (BioGRID) [PMID 17170699]; COL6A3 (IntAct) [PMID 17170699]; COLEC10 (HPRD) [PMID 16236267]; COP1 (BioGRID) [PMID 37689310]; COPS5 (BioGRID) [PMID 31950832]; CORO1C (BioGRID) [PMID 26344197]; COX4I1 (IntAct/BioGRID) [PMID 29568061, 34079125]; CRNN (IntAct/BioGRID) [PMID 27173435]; CSE1L (BioGRID) [PMID 22863883]; CTNNB1 (BioGRID) [PMID 27684187]; CTSB (BioGRID) [PMID 34709727]; CTSL (BioGRID) [PMID 34709727]; CTSS (BioGRID) [PMID 34709727]; CUL3 (BioGRID) [PMID 35563538]; CUL7 (BioGRID) [PMID 24711643].
PDIA3 interacts with DCAF4 (BioGRID) [PMID 37689310]; DCBLD1 (IntAct/BioGRID) [PMID 17170699]; DDX17 (BioGRID) [PMID 26344197]; DDX39B (BioGRID) [PMID 24981860]; DET1 (BioGRID) [PMID 37689310]; DHFR2 (BioGRID) [PMID 34079125]; DIAPH1 (BioGRID) [PMID 35831314]; DIS3L2 (IntAct/BioGRID) [PMID 30021884]; DLST (IntAct/BioGRID) [PMID 29128334]; DNAH14 (IntAct/BioGRID) [PMID 30021884]; DNAJA1 (BioGRID) [PMID 35831314]; DNAJB11 (BioGRID) [PMID 33957083]; DNAJB12 (BioGRID) [PMID 33957083]; DNAJB14 (BioGRID) [PMID 33957083]; DNAJB9 (BioGRID) [PMID 33957083]; DNAJC10 (BioGRID) [PMID 33957083]; DNAJC16 (BioGRID) [PMID 33957083]; DNAJC18 (BioGRID) [PMID 33957083]; DNAJC22 (BioGRID) [PMID 33957083]; DNAJC3 (BioGRID) [PMID 33957083]; DNAJC30 (BioGRID) [PMID 33957083]; DNAJC4 (BioGRID) [PMID 33957083]; DNAJC5 (BioGRID) [PMID 33957083]; DOCK8 (IntAct/BioGRID) [PMID 32203420]; DPP4 (BioGRID) [PMID 34709727].
PDIA3 interacts with DSP (BioGRID) [PMID 35831314]; DTNA (BioGRID) [PMID 20111909]; DUSP13A (BioGRID) [PMID 27432908]; DUSP13B (BioGRID) [PMID 27432908]; DYNLL1 (BioGRID) [PMID 35831314]; DYRK2 (IntAct) [PMID 32707033]; EDEM3 (BioGRID) [PMID 28366632]; EFEMP1 (IntAct/BioGRID) [PMID 17170699, 27777122]; EFTUD2 (BioGRID) [PMID 28515276]; EGFR (BioGRID) [PMID 23956138]; EIF5B (IntAct/BioGRID) [PMID 27173435]; ELOB (BioGRID) [PMID 35831314]; ENO1 (BioGRID) [PMID 24981860]; EP300 (BioGRID) [PMID 33742100]; EPHA10 (IntAct/BioGRID) [PMID 35384245]; ERGIC2 (BioGRID) [PMID 34079125]; ERO1A (IntAct/BioGRID/HPRD) [PMID 17170699, 20802462]; ERO1B (IntAct/BioGRID) [PMID 20802462]; ERP27 (HPRD) [PMID 16940051]; ESCO1 (IntAct/BioGRID) [PMID 30021884]; ESR1 (BioGRID) [PMID 20348541]; EZH2 (BioGRID) [PMID 36517590]; FAM157B (IntAct/BioGRID) [PMID 30021884]; FAM20C (BioGRID) [PMID 32149426]; FANCD2 (BioGRID) [PMID 31180492].
PDIA3 interacts with FBF1 (IntAct/BioGRID) [PMID 26638075]; FGD4 (BioGRID) [PMID 32203420]; FGFR4 (IntAct/BioGRID) [PMID 35384245]; FILIP1L (IntAct/BioGRID) [PMID 30021884]; FLNA (BioGRID) [PMID 26344197]; FLT4 (IntAct/BioGRID) [PMID 35384245]; FRMD6 (IntAct/BioGRID) [PMID 30021884]; FUS (BioGRID) [PMID 25192599]; GABARAPL1 (IntAct) [PMID 20562859]; GABARAPL2 (IntAct) [PMID 20562859]; GALNTL5 (IntAct/BioGRID) [PMID 30021884]; GALR1 (IntAct/BioGRID) [PMID 30021884]; GAPDH (BioGRID) [PMID 35831314]; GARS1 (BioGRID) [PMID 22939629]; GOLT1B (IntAct/BioGRID) [PMID 26496610]; GPI (IntAct/BioGRID) [PMID 27173435]; GRN (IntAct) [PMID 26370502]; GSK3B (BioGRID) [PMID 30711629]; GSTM3 (BioGRID) [PMID 35831314]; GYPC (BioGRID/HPRD) [PMID 9153243]; H3C13 (BioGRID) [PMID 29104064]; H3C14 (BioGRID) [PMID 29104064]; H3C15 (BioGRID) [PMID 29104064]; HADHB (BioGRID) [PMID 31536960]; HDAC10 (IntAct/BioGRID) [PMID 23752268].
PDIA3 interacts with HDAC4 (BioGRID) [PMID 27684187]; HDAC6 (BioGRID) [PMID 35676659]; HIRIP3 (IntAct/BioGRID) [PMID 30021884]; HLA-A (IntAct/BioGRID/HPRD) [PMID 9545232, 10508608, 17055437, 17467700, 36136978]; HLA-B (BioGRID/HPRD) [PMID 10508608, 11823531]; HLA-E (HPRD) [PMID 9545232]; HLA-F (HPRD) [PMID 9545232]; HLA-G (HPRD) [PMID 9545232]; HMBS (BioGRID) [PMID 26344197]; HMGB1 (BioGRID) [PMID 12517784, 24981860, 35831314]; HMGB2 (BioGRID) [PMID 24981860, 35831314]; HMGN1 (BioGRID) [PMID 24981860]; HNRNPA2B1 (BioGRID) [PMID 35831314]; HNRNPA3 (BioGRID) [PMID 35831314]; HNRNPDL (BioGRID) [PMID 35831314]; HNRNPH1 (BioGRID) [PMID 26760575]; HNRNPK (BioGRID) [PMID 26344197]; HNRNPUL1 (BioGRID) [PMID 35831314]; HSP90AB1 (BioGRID) [PMID 35831314]; HSP90B1 (BioGRID) [PMID 24981860]; HSPA13 (BioGRID) [PMID 33957083]; HSPA14 (BioGRID) [PMID 33957083]; HSPA1A (BioGRID) [PMID 32687490, 33957083, 35831314]; HSPA1B (BioGRID) [PMID 32687490, 33957083, 35831314]; HSPA5 (BioGRID) [PMID 22939629, 33957083].
PDIA3 interacts with HSPA7 (BioGRID) [PMID 32687490, 33957083, 35831314]; HSPA8 (BioGRID) [PMID 22939629, 32687490, 35831314]; HSPA9 (BioGRID) [PMID 35831314]; HSPB1 (BioGRID) [PMID 35831314]; HSPD1 (BioGRID) [PMID 22863883]; HSPE1 (BioGRID) [PMID 24981860]; HULC (BioGRID) [PMID 32572027]; HYDIN (IntAct/BioGRID) [PMID 30021884]; IDH2 (IntAct/BioGRID) [PMID 27173435]; IDS (BioGRID) [PMID 33961781]; IFNG (HPRD) [PMID 8974399]; IMMP1L (IntAct/BioGRID) [PMID 31617661]; ING4 (IntAct/BioGRID) [PMID 30021884]; INHA (IntAct/BioGRID) [PMID 26186194, 28514442, 33961781]; INS (IntAct) [PMID 26496610]; INSIG1 (BioGRID) [PMID 32322062]; ITGA2 (IntAct/BioGRID) [PMID 17170699]; ITGA3 (IntAct/BioGRID) [PMID 17170699]; ITGA6 (IntAct/BioGRID) [PMID 17170699]; ITGB1 (IntAct/BioGRID) [PMID 17170699]; ITGB5 (IntAct/BioGRID) [PMID 17170699]; ITSN1 (BioGRID) [PMID 32203420]; JMJD8 (IntAct/BioGRID) [PMID 28514442, 33961781]; JUN (IntAct) [PMID 25609649]; KBTBD7 (IntAct/BioGRID) [PMID 26496610].
PDIA3 interacts with KCNJ2 (IntAct) [PMID 32541000]; KCNK3 (IntAct) [PMID 36012204]; KIF14 (BioGRID) [PMID 31586073]; KIF23 (BioGRID) [PMID 31586073]; KITLG (IntAct/BioGRID) [PMID 30021884]; KLK2 (BioGRID) [PMID 12047747]; KLKB1 (BioGRID) [PMID 10508608]; KNL1 (IntAct/BioGRID) [PMID 30021884]; LAMB1 (IntAct/BioGRID) [PMID 17170699]; LAMB3 (IntAct/BioGRID) [PMID 17170699]; LAMC1 (IntAct/BioGRID) [PMID 17170699]; LAMC2 (IntAct/BioGRID) [PMID 17170699]; LDHA (BioGRID) [PMID 22863883]; LDLR (IntAct/BioGRID) [PMID 17170699]; LGALS9 (BioGRID) [PMID 21670307, 31995728]; LINC01554 (BioGRID) [PMID 30809309]; LOXL2 (IntAct/BioGRID) [PMID 17170699, 31409639]; LRRC59 (BioGRID) [PMID 34079125]; LRRK2 (IntAct/BioGRID) [PMID 31046837]; MAP1LC3B (BioGRID) [PMID 31006538]; MAP3K7 (IntAct/BioGRID) [PMID 32707033]; MAPK13 (IntAct) [PMID 19135240]; MAPT (IntAct) [PMID 32812023, 35063084]; MARCKS (BioGRID) [PMID 24981860, 30942445]; MATN3 (IntAct) [PMID 23956175].
PDIA3 interacts with MCM2 (BioGRID) [PMID 25963833]; MDH2 (BioGRID) [PMID 24981860]; MDM2 (BioGRID) [PMID 24583282]; MELTF (IntAct/BioGRID) [PMID 17170699]; MEN1 (BioGRID) [PMID 35850772]; METTL14 (IntAct/BioGRID) [PMID 29507755]; MIF (BioGRID) [PMID 24981860]; MND1 (IntAct/BioGRID) [PMID 30021884]; MRPL12 (IntAct/BioGRID) [PMID 27173435]; MRPL47 (IntAct/BioGRID) [PMID 30021884]; MST1R (IntAct/BioGRID) [PMID 35384245]; MTAP (BioGRID) [PMID 22863883]; MTNR1B (IntAct/BioGRID) [PMID 26514267]; MTOR (BioGRID) [PMID 21321085]; MTPN (BioGRID) [PMID 22863883]; MYC (BioGRID) [PMID 29467282, 36424410]; MYLK4 (IntAct/BioGRID) [PMID 32707033]; NAA40 (BioGRID) [PMID 33916271]; NANS (BioGRID) [PMID 22863883]; NEDD4 (IntAct/BioGRID) [PMID 24981860]; NEK4 (IntAct/BioGRID) [PMID 25798074]; NGB (BioGRID) [PMID 31405213]; NHERF1 (BioGRID) [PMID 22863883]; NHLRC2 (BioGRID) [PMID 31594818]; NMD3 (BioGRID) [PMID 26344197].
PDIA3 interacts with NOP56 (BioGRID) [PMID 34079125]; NPEPPS (BioGRID) [PMID 22863883]; NTRK1 (BioGRID) [PMID 25921289]; OBSL1 (BioGRID) [PMID 24711643]; OFD1 (IntAct/BioGRID) [PMID 26638075]; OGT (BioGRID) [PMID 32994395]; OTUB1 (IntAct) [PMID 26752685]; P2RY6 (IntAct/BioGRID) [PMID 30833792]; P4HB (IntAct/BioGRID) [PMID 17170699, 19942855, 26344197]; PA2G4 (IntAct/BioGRID) [PMID 27173435]; PACSIN3 (IntAct/BioGRID) [PMID 30021884]; PAFAH1B1 (BioGRID) [PMID 37689310]; PAICS (BioGRID) [PMID 35831314]; PAK2 (BioGRID) [PMID 26344197]; PARL (IntAct/BioGRID) [PMID 31617661]; PCAT1 (BioGRID) [PMID 31903119]; PCBP2 (BioGRID) [PMID 34133714]; PCDH7 (BioGRID) [PMID 36762613]; PDHA1 (IntAct/BioGRID) [PMID 29128334]; PDIA2 (HPRD) [PMID 17055437]; PDIA4 (IntAct/BioGRID) [PMID 17170699, 24981860, 34079125]; PDIA6 (BioGRID) [PMID 24981860]; PEBP1 (BioGRID) [PMID 24981860]; PES1 (BioGRID) [PMID 25825154]; PFKL (BioGRID) [PMID 35831314].
PDIA3 interacts with PFN1 (BioGRID) [PMID 24981860]; PGAM1 (BioGRID) [PMID 24981860]; PGD (BioGRID) [PMID 22863883]; PGK1 (BioGRID) [PMID 24981860]; PHOSPHO1 (IntAct/BioGRID) [PMID 28330616]; PIAS1 (BioGRID) [PMID 34537242]; PIH1D1 (BioGRID) [PMID 28515276]; PKM (BioGRID) [PMID 35831314]; PLAA (BioGRID) [PMID 22484374]; PLD3 (BioGRID) [PMID 35007762]; PLD4 (BioGRID) [PMID 35007762]; PLEC (BioGRID) [PMID 35831314]; PLEKHA4 (BioGRID) [PMID 31091453]; PLGRKT (IntAct/BioGRID) [PMID 29568061]; PLOD1 (IntAct/BioGRID) [PMID 17170699]; PLOD2 (BioGRID) [PMID 35831314]; PLS3 (BioGRID) [PMID 35831314]; PLXNA1 (IntAct/BioGRID) [PMID 17170699]; PPA1 (BioGRID) [PMID 35831314]; PPIB (BioGRID) [PMID 22939629, 24981860]; PPIE (IntAct/BioGRID) [PMID 30021884]; PPME1 (BioGRID) [PMID 26499835]; PPP1R21 (IntAct/BioGRID) [PMID 30021884]; PPT1 (BioGRID) [PMID 26217791]; PRC1 (BioGRID) [PMID 31586073].
PDIA3 interacts with PRDX3 (BioGRID) [PMID 35831314]; PRDX4 (IntAct) [PMID 21057456]; PRKCZ (IntAct/BioGRID) [PMID 32707033]; PRKN (IntAct/BioGRID) [PMID 25959826, 35256949, 35509820]; PRMT1 (BioGRID) [PMID 34728620]; PRPF8 (BioGRID) [PMID 28515276]; PSMB5 (BioGRID) [PMID 26344197]; PSME1 (BioGRID) [PMID 35831314]; PTMA (BioGRID) [PMID 24981860]; PTMS (BioGRID) [PMID 24981860]; PTPN11 (BioGRID) [PMID 35831314]; PTPRH (BioGRID) [PMID 28675297]; PTPRN (IntAct/BioGRID) [PMID 27880917]; PTPRO (BioGRID) [PMID 27432908, 28675297]; PTPRU (BioGRID) [PMID 28675297]; PXMP2 (BioGRID) [PMID 34079125]; PXN (BIND) [PMID 15163412]; RAB1A (BioGRID) [PMID 22863883]; RAD23B (BioGRID) [PMID 26344197]; RAF1 (BioGRID) [PMID 36244648]; RBBP4 (BioGRID) [PMID 22863883]; RBFOX2 (BioGRID) [PMID 34133714]; RECQL4 (BioGRID) [PMID 29229926]; RICTOR (BioGRID) [PMID 21321085]; RMDN3 (BioGRID) [PMID 32877691].
PDIA3 interacts with RNF4 (BioGRID) [PMID 29180619]; RNF43 (BioGRID) [PMID 34702444]; RPL23 (BioGRID) [PMID 22863883]; RPN2 (IntAct/BioGRID) [PMID 22045338, 22939629]; RPS27A (BioGRID) [PMID 35831314]; RPTOR (BioGRID) [PMID 21321085]; RRM1 (BioGRID) [PMID 35831314]; S100A7 (BioGRID) [PMID 33961781]; SCN3A (IntAct/BioGRID) [PMID 30021884]; SDC3 (BioGRID) [PMID 28675297]; SDHA (IntAct/BioGRID) [PMID 29128334]; SEC61A1 (BioGRID) [PMID 14644099]; SEC61B (BioGRID) [PMID 34079125]; SEC62 (BioGRID) [PMID 32788342]; SEMA3C (IntAct/BioGRID) [PMID 30021884]; SEPTIN9 (BioGRID) [PMID 35831314]; SERPINB3 (BioGRID) [PMID 33961781]; SERPINB4 (BioGRID) [PMID 33961781]; SERPINH1 (IntAct/BioGRID) [PMID 30021884]; SET (BioGRID) [PMID 24981860]; SLC12A3 (BioGRID/HPRD) [PMID 11832422]; SLC2A1 (BioGRID/HPRD) [PMID 9153243]; SMARCB1 (IntAct) [PMID 30108113]; SMS (BioGRID) [PMID 22863883]; SND1 (IntAct/BioGRID) [PMID 27173435].
PDIA3 interacts with SNRPB2 (IntAct/BioGRID) [PMID 27173435]; SOAT1 (IntAct/BioGRID) [PMID 29128334]; SOD1 (IntAct/BioGRID) [PMID 24981860, 29128334]; SOS2 (IntAct/BioGRID) [PMID 32203420]; SOX2 (BioGRID) [PMID 34732716]; STAT3 (BioGRID/HPRD) [PMID 12060494, 16375900, 30612517]; STIM1 (IntAct) [PMID 21941299]; STMN1 (BioGRID) [PMID 24981860]; SUMO2 (BioGRID) [PMID 24981860]; SUPT20H (IntAct/BioGRID) [PMID 30021884]; SUZ12 (BioGRID) [PMID 24457600]; SYNE3 (BioGRID) [PMID 34079125]; SYVN1 (BioGRID) [PMID 31056421]; TAGLN2 (BioGRID) [PMID 26344197]; TAP1 (IntAct/BioGRID/HPRD) [PMID 9545232, 10508608, 11823531, 17055437, 30833792]; TAP2 (HPRD) [PMID 10508608, 17055437]; TAPBP (IntAct/BioGRID/HPRD) [PMID 9545232, 10508608, 11823531, 17055437, 17170699]; TARDBP (BioGRID) [PMID 26344197]; TBX3 (BioGRID) [PMID 27684187]; TCTN1 (IntAct/BioGRID) [PMID 26638075]; TCTN3 (IntAct/BioGRID) [PMID 26638075]; TEX14 (IntAct/BioGRID) [PMID 30021884]; TGFB1 (BioGRID) [PMID 27684187]; TGOLN2 (BioGRID) [PMID 35696571]; THADA (IntAct/BioGRID) [PMID 30021884].
PDIA3 interacts with TKFC (BioGRID) [PMID 22863883]; TKT (BioGRID) [PMID 24981860]; TMEM106B (BioGRID) [PMID 33545068]; TOLLIP (BioGRID) [PMID 33545068]; TPI1 (BioGRID) [PMID 24981860]; TRAP1 (IntAct/BioGRID) [PMID 27173435]; TRIM24 (IntAct/BioGRID) [PMID 24981860]; TRIM25 (BioGRID) [PMID 35831314]; TRIM28 (BioGRID) [PMID 35831314]; TRIM37 (BioGRID) [PMID 33194618]; TRIM67 (BioGRID) [PMID 36215168]; TXLNA (BioGRID) [PMID 26344197]; U2AF2 (BioGRID) [PMID 26641092]; UBA52 (BioGRID) [PMID 35831314]; UBB (BioGRID) [PMID 35831314]; UBC (BioGRID) [PMID 35831314]; UBE2M (BioGRID) [PMID 28581483]; UBE2N (IntAct/BioGRID) [PMID 27173435]; UBE3A (BioGRID) [PMID 26506232]; UBE3C (BioGRID) [PMID 30503554]; UNK (BioGRID) [PMID 25737280]; VAPA (BioGRID) [PMID 34079125]; VAV1 (IntAct) [PMID 31585087]; VCL (BIND) [PMID 15163412]; VCP (BioGRID) [PMID 29540532, 35562734].
PDIA3 interacts with VHL (BioGRID) [PMID 35205757]; VIM (BioGRID) [PMID 22939629]; VIRMA (BioGRID) [PMID 29507755]; WARS1 (BioGRID) [PMID 35831314]; WDHD1 (BioGRID) [PMID 35831314]; WDR5 (BioGRID) [PMID 33022573]; WDTC1 (BioGRID) [PMID 37689310]; WWOX (BioGRID) [PMID 30619736]; XRCC6 (BioGRID) [PMID 26344197]; YAP1 (BioGRID) [PMID 25796446]; ZDHHC5 (IntAct) [PMID 31402609]; ZGRF1 (IntAct/BioGRID) [PMID 30021884]; ZNF101 (IntAct/BioGRID) [PMID 30021884]; ZNF148 (IntAct/BioGRID) [PMID 30021884]; ZNF181 (IntAct/BioGRID) [PMID 30021884]; ZNF207 (IntAct/BioGRID) [PMID 27173435]; ZRANB1 (BioGRID) [PMID 35944360].
PDIA3 is in a complex with GAPDH (CORUM) [PMID 12517784]; HMGB1 (CORUM) [PMID 12517784]; HMGB2 (CORUM) [PMID 12517784]; HSPA8 (CORUM) [PMID 12517784]; TAPBP (IntAct) [PMID 14681455, 14732712].